Phenotype: abnormal lens
Species: Xenopus laevis
Database: Xenbase phenotype annotations
Description: Abnormality of lens.
Identifier: XPO:0100918
Synonyms: abnormality of lens

Genes whose perturbation gives this phenotype (2):
- smarca5.S (SNF2 related chromatin remodeling ATPase 5 S homeolog): morpholino injection PMID:16169710
- smarca5.L (SNF2 related chromatin remodeling ATPase 5 L homeolog): morpholino injection PMID:16169710
